# LRCH2

Organism: Homo sapiens
Source: Harmonizome dataset Pathway Commons Protein-Protein Interactions
Set type: interacting protein
Association: protein-protein associations from low-throughput or high-throughput protein-protein interaction data
Measurement: association by data aggregation

leucine-rich repeats and calponin homology (CH) domain containing 2. This gene encodes a member of the leucine-rich repeat and calponin homology domain-containing protein family. These family members contain multiple N-terminal leucine-rich repeats, in addition to a C-terminal calponin homology domain, a type of domain that mediates interactions with actin filaments. These proteins are conserved across animal species, and studies of a similar Drosophila protein indicate a function as a cytoskeletal scaffolding protein. Alternative splicing of this gene results in multiple transcript variants. [provided by RefSeq, Sep 2011] (NCBI Entrez Gene Database, 57631)

Genes (100):
- PPP6R2 (protein phosphatase 6 regulatory subunit 2)
- PPP6C (protein phosphatase 6 catalytic subunit)
- RASSF7 (Ras association domain family member 7)
- CSNK2A1 (casein kinase 2 alpha 1)
- SPRR2E (small proline rich protein 2E)
- CUL4B (cullin 4B)
- MAP4K4 (mitogen-activated protein kinase kinase kinase kinase 4)
- SAV1 (salvador family WW domain containing protein 1)
- CCDC85C (coiled-coil domain containing 85C)
- DAPK1 (death associated protein kinase 1)
- ANKRD52 (ankyrin repeat domain 52)
- RBBP4 (RB binding protein 4, chromatin remodeling factor)
- TPM1 (tropomyosin 1)
- MOB1B (MOB kinase activator 1B)
- DVL1 (dishevelled segment polarity protein 1)
- STK3 (serine/threonine kinase 3)
- RPAP3 (RNA polymerase II associated protein 3)
- SNRPD2 (small nuclear ribonucleoprotein D2 polypeptide)
- CUL4A (cullin 4A)
- TP53BP2 (tumor protein p53 binding protein 2)
- ANKRD44 (ankyrin repeat domain 44)
- STK4 (serine/threonine kinase 4)
- CRLF3 (cytokine receptor like factor 3)
- RSU1 (Ras suppressor protein 1)
- PALM2AKAP2 (PALM2 and AKAP2 fusion)
- PATJ (PATJ crumbs cell polarity complex component)
- IPO11 (importin 11)
- MCM7 (minichromosome maintenance complex component 7)
- CPVL (carboxypeptidase vitellogenic like)
- CSNK2B (casein kinase 2 beta)
- LATS2 (large tumor suppressor kinase 2)
- DBN1 (drebrin 1)
- PRICKLE1 (prickle planar cell polarity protein 1)
- ANXA1 (annexin A1)
- RBX1 (ring-box 1)
- RPAP2 (RNA polymerase II associated protein 2)
- AZGP1 (alpha-2-glycoprotein 1, zinc-binding)
- PALS1 (protein associated with LIN7 1, MAGUK p55 family member)
- PPP6R1 (protein phosphatase 6 regulatory subunit 1)
- SUGT1 (SGT1 assembly cochaperone of MIS12 kinetochore complex)
- S100A7 (S100 calcium binding protein A7)
- STK38L (serine/threonine kinase 38 like)
- FBXO46 (F-box protein 46)
- PTPN14 (protein tyrosine phosphatase non-receptor type 14)
- DOCK6 (dedicator of cytokinesis 6)
- LIN7C (lin-7 cell polarity scaffold C)
- SERPINB3 (serpin family B member 3)
- DDB2 (damage specific DNA binding protein 2)
- PRICKLE3 (prickle planar cell polarity protein 3)
- RASSF10 (Ras association domain family member 10)
- S100A14 (S100 calcium binding protein A14)
- USP9X (ubiquitin specific peptidase 9 X-linked)
- KLHL42 (kelch like family member 42)
- GDI2 (GDP dissociation inhibitor 2)
- AMOT (angiomotin)
- CORO1C (coronin 1C)
- DOCK7 (dedicator of cytokinesis 7)
- DVL3 (dishevelled segment polarity protein 3)
- C1orf35 (chromosome 1 open reading frame 35)
- CUL2 (cullin 2)
- DDB1 (damage specific DNA binding protein 1)
- RASSF5 (Ras association domain family member 5)
- MPDZ (multiple PDZ domain crumbs cell polarity complex component)
- PPP1R13B (protein phosphatase 1 regulatory subunit 13B)
- SMR3B (submaxillary gland androgen regulated protein 3B)
- CTSD (cathepsin D)
- ARHGEF11 (Rho guanine nucleotide exchange factor 11)
- KCMF1 (potassium channel modulatory factor 1)
- COPS5 (COP9 signalosome subunit 5)
- PCBP1 (poly(rC) binding protein 1)
- VANGL1 (VANGL planar cell polarity protein 1)
- RASSF2 (Ras association domain family member 2)
- SRRM2 (serine/arginine repetitive matrix 2)
- PARD3 (par-3 family cell polarity regulator)
- PPP1CA (protein phosphatase 1 catalytic subunit alpha)
- CEP250 (centrosomal protein 250)
- LIMA1 (LIM domain and actin binding 1)
- LRCH3 (leucine rich repeats and calponin homology domain containing 3)
- CSTA (cystatin A)
- THOC2 (THO complex subunit 2)
- PPP6R3 (protein phosphatase 6 regulatory subunit 3)
- MYH10 (myosin heavy chain 10)
- CUL1 (cullin 1)
- GGCT (gamma-glutamylcyclotransferase)
- LATS1 (large tumor suppressor kinase 1)
- CALD1 (caldesmon 1)
- BASP1 (brain abundant membrane attached signal protein 1)
- MOB2 (MOB kinase activator 2)
- G3BP1 (G3BP stress granule assembly factor 1)
- CUL3 (cullin 3)
- ANKRD28 (ankyrin repeat domain 28)
- PTPN13 (protein tyrosine phosphatase non-receptor type 13)
- DOCK8 (dedicator of cytokinesis 8)
- YWHAH (tyrosine 3-monooxygenase/tryptophan 5-monooxygenase activation protein eta)
- ACTA1 (actin alpha 1, skeletal muscle)
- DVL2 (dishevelled segment polarity protein 2)
- LRCH1 (leucine rich repeats and calponin homology domain containing 1)
- DST (dystonin)
- MOB1A (MOB kinase activator 1A)
- PPP1R12A (protein phosphatase 1 regulatory subunit 12A)

Link: http://www.ncbi.nlm.nih.gov/gene/57631
